# SH3BP1

Organism: Homo sapiens
Source: miEAA, NPInter mature

microRNAs (4):
hsa-miR-24-1-5p, hsa-miR-24-2-5p, hsa-miR-596, hsa-miR-93-3p
